r7 part of rostral ventromedial reticular area
Mus musculus, Enrichr library Allen Brain Atlas

Set type: genes expressed above or below the brain average in a brain structure
Resource: http://www.brain-map.org/

Up-regulated or higher (301):
Abhd10, Acmsd, Actr5, Adam19, Adam29, Adamts6, Adamtsl1, Aff1, Agr2, Aif1, Ambn, Anks6, Ano2, Aoc3, Apcs, Apoa1, Apobec4, Arhgap42, Atp1b4, Atp2c2, Awat1, Bend3, Birc3, Bnipl, Bpifa3,
Bpifb4, Btn1a1, C10ORF62, C16ORF62, C16ORF78, C1ORF146, C1ORF74, C1qtnf6, C20ORF195, C2ORF81, C4ORF51, C9ORF64, Cabp4, Casp8ap2, Cav1, Ccdc34, Ccdc97, Ccl4, Ccno, Ccs, Cd19, Cd300lf, Cd3e, Cd46, Cd80,
Cda, Cdc50b, Cdk15, Cebpa, Chrnb3, Ciao2a, Cndp1, Cnga2, Cog8, Cpxm1, Crabp2, Crbn, Crisp2, Cyp1a1, Dapl1, Dcaf6, Ddb2, Ddx11, Decr1, Dis3l, Dnase1, Dpysl4, Dsc2, Dus4l, Dusp2,
Edar, Ednra, Egf, Eif4ebp3, Elf4, Ell3, Engase, Ephb4, F2rl2, Fam170b, Fbxo17, Fcgbp, Fezf1, Flt3l, Fmn1, Foxa3, Frem2, Frg1, Frmd4b, Frs3, Gbx2, Gemin5, Gpha2, Gphb5, Gpr139,
Gpr142, Gpr153, Gpr183, Gpr82, Gpx2, Gpx7, Gramd2b, Gsdmd, Gsx2, H3c8, Hdac10, Heatr5a, Hectd3, Hilpda, Hmx1, Hoxd10, Hpx, Ifng, Igf1, Il10ra, Il12rb1, Il5, Il5ra, Il6ra, Inhbc,
Iqcj, Iqck, Irak1bp1, Irak3, Irgm1, Katna1, Kcnh8, Kcnmb2, Kcnrg, Kctd5, KIAA1324L, KIAA1751, Kiss1r, Klhl25, Krt4, Lad1, Lamb2, Lamp3, Lcn9, Lipm, LOC100505478, LOC730159, Lrba, Lrr1, Lyg2,
Lyzl6, Mc3r, Mcm3, Mcm6, Mitf, Mmp3, Mospd3, Mrgpre, Mrgprg, Msh2, Mtr, Myl12b, Nalcn, Nde1, Ndst2, Nkain3, Nlrp9b, Npb, Npc1l1, Npffr2, Nr0b2, Nr1h3, Nr1h4, Nr2c1, Nt5c1b,
Oasl2, Ocm, Or13j1, Or1d2, Or2c1, Or2t6, Or4b1, Or51e1, Otop1, Papss2, Paqr8, Parvb, Pask, Patl2, Pcdhb1, Pcnx3, Pde8a, Pfkfb1, Pgc, Phf7, Phkg1, Phldb2, Phox2a, Pkd1l1, Pkd1l2,
Pla2g1b, Pla2g4a, Plac8, Plekhg4, Pot1a, Pou2f3, Pou4f1, Pou4f3, Ppm1d, Ppp1r27, Ppy, Prodh2, Prpf3, Prpf4b, Prpsap1, Prrg4, Prss35, Psapl1, Psma8, Ptcra, Ptov1, Pxk, Rasgrp3, Rbm4b, Rcl1,
Reg3g, Relb, Rfc3, Rnf222, Rnf7, Rpp21, Rpp40, Rwdd4a, S100a10, Saxo1, Sec16b, Sema3b, Sema4f, Setbp1, Sft2d2, She, Shq1, Slamf1, Slc18a1, Slc1a7, Slc24a4, Slc26a3, Slc40a1, Slc9a5, Smurf1,
Spint4, Spn, Ssbp1, St8sia4, Stbd1, Syce2, Sycn, Sycp3, Taf1d, Taok2, Tas2r138, TAS2R4, Tbpl2, Tesmin, Tex13b, Tex28, Thada, Tjp3, Tmc1, Tmc4, Tmem17, Tmem171, Tmem54, Tph2, Tpmt,
Traf3, Trpv1, Ttbk1, Tut4, Txndc8, Ucp3, Ugt2a3, Upk1b, Usp40, Usp50, UTP14C, VN1R4, Vwa5b1, Wbp2nl, Wdr72, Wnt10b, Xpnpep2, Zbtb6, Zdhhc21, Zdhhc4, Zfp341, Zfp503, Zfx, ZNF189, ZNF208,
Zscan12

Down-regulated or lower (300):
Gnb2, Ndfip1, Ttc4, Nubp1, Chrna10, Tcea1, Mdh1, ZNF705A, Kif2b, Psap, Edem2, Psmd4, App, Med30, Dlg1, Klhl17, Gpr162, Rab3a, Mapk8ip2, Irx1, Appl1, Atp6v1b2, Tead2, Stk25, Tmem59l,
Slc24a3, Dlx3, Pdss1, Paf1, Cga, Pgm2l1, Vash2, Ctsf, Uckl1, Ncam2, Chgb, Fuca1, Bbs7, Ppp6r3, Eed, Olig2, Prrc2a, Rps25, Acta1, Rasgrf1, Rplp0, Syngr2, Mlph, Dph2, Syt6,
Zmynd8, Pdzrn4, Ubl3, Tafa2, Mon1b, Capza1, Hr, Col13a1, Tubb2b, Snu13, Rpl7, Eif2ak2, Sh3rf2, Map3k12, Nr1d2, Rfx4, Chga, N4bp2l2, Pou3f2, Ppp4r1, Gdap1l1, Prpf19, Chd4, Med12l, Rcn2,
ZNF91, Ppa2, Cdk10, Cbfa2t2, Ccl24, Slc39a4, Reep5, Samsn1, Tfcp2, Rgl1, Capns1, Olfml3, Ap4e1, Rsf1, Cavin3, Neu3, Slc17a9, Rbm15b, Gjd3, Cdc27, Leprotl1, Rtn4, Prpf6, Agbl5, Lztr1,
Malt1, Mettl25b, Bsg, Sfrp5, Arhgap44, Flvcr2, Ttc5, Cdc42bpa, Klhl4, Ifit1bl2, Marchf7, Rangap1, Txndc9, Cul1, Hoxa5, Gpbp1, C8g, Vgf, Cryz, Ccdc91, Scg5, Fkbp15, Nfkbiz, Emilin1, Ndufs3,
Usp51, Rab11b, Arrb2, Igfbp7, Srfbp1, Ccnt2, Vps37b, Il31ra, Ube2j1, Gtpbp6, Ina, Cert1, Ero1a, Rp1l1, Dnaaf11, Aco2, Pirb, Set, Htra4, Tm2d3, Ctbp1, Atp6v1d, Snap25, Bbc3, Ugp2,
P3h4, Ugt1a1, Ccnb3, Tff1, Pmvk, Cldn5, Sos1, Nars1, Hmg20a, Mrpl48, Brwd1, Pafah1b1, Atp6v0a2, Clip2, Sdad1, Utp11, St6gal1, Sik3, Zfp74, Bptf, Nup214, Rars1, Rhpn2, Pdha1, Napb,
Tnpo1, Dtnb, Slc29a3, Ndor1, Ndrg3, Zfp239, Zdhhc24, Rpn1, Tfrc, Kcnk16, Dip2a, Nr2f2, Cct2, Whamm, ZNF606, Cd200r1l, Nfkb1, Lancl1, Sdha, Mrpl45, Dnm1, Chat, Pes1, Synj1, Ucn,
Slc7a4, Tmem138, Aspscr1, Eif2b1, Fgf14, Wdr41, Dlst, Rd3, Nphp3, Get3, C12ORF55, Zfp426, Ppp6r2, Akap10, HMP19, Prep, Pabir1, Gdi1, Arf1, Zic4, Dner, Ywhae, Sqstm1, Rpf2, Dnai4,
Pcp4, S100a8, Pcid2, Il10rb, Frmd8, Metap2, Sap30bp, Rpl6, Snx18, Mcrip2, Dnajc27, Myt1l, Trappc2, Serpinb8, Rad51, Sorl1, Atat1, Eif3g, Rab11fip3, Rnf8, Traf2, Sf3a1, Fbxo21, Gabrg2, Ccdc6,
Atad3a, Hp, Vldlr, Wfs1, Myl6, Slc27a1, Clca2, Pgls, E2f1, Ranbp9, Gnas, Ppt2, Ddo, Asrgl1, Tmed10, Snapc4, SERPINB4, Hspa5, Depdc1a, Dis3l2, Eef1a1, Zfp629, Tmem234, Slc25a27, Mri1,
Madd, Il23a, Hsf5, Cd47, Ntan1, Dop1b, Kdelr1, Pigs, Efcab6, Snapc3, Ncdn, Kif22, Igfbpl1, Itfg1, Usf1, Itsn1, Lamb1, Slc39a7, Rela, Nup205, Morc3, F8, Chka, Zfp12, Sbf1
